regulation of DNA-templated DNA replication initiation
Saccharomyces cerevisiae S288C, Gene Ontology annotations

Any process that modulates the frequency, rate or extent of initiation of DNA-dependent DNA replication; the process in which DNA becomes competent to replicate. In eukaryotes, replication competence is established in early G1 and lost during the ensuing S phase.

Identifier: GO:0030174
Synonyms: DNA replication licencing; DNA replication licensing; regulation of DNA-dependent DNA replication initiation
Parent terms: is a regulation of DNA-templated DNA replication
Regulates: regulates DNA replication initiation
Child terms with annotated genes: negative regulation of DNA-templated DNA replication initiation (2); positive regulation of DNA-templated DNA replication initiation (5); regulation of mitotic DNA replication initiation (7)
Aspect: biological process
Evidence codes: IDA direct assay; IEA electronic annotation; IGI genetic interaction; IMP mutant phenotype; IPI physical interaction; NAS non-traceable author statement

Genes annotated directly (20):
- BRE1 (E3 ubiquitin-protein ligase BRE1): involved in, IMP PMID:23103252
- CDC6 (AAA family ATPase CDC6): involved in, IMP PMID:9990508
- CHL1 (DNA helicase): involved in, NAS PMID:27397686
- CTF4 (chromatin-binding protein CTF4): involved in, NAS PMID:27397686
- CTI6 (Cti6p): involved in, IMP PMID:19417103
- DEP1 (Rpd3L histone deacetylase complex subunit DEP1): involved in, IMP PMID:19417103
- EAF3 (Eaf3p): involved in, IMP PMID:19417103
- HST1 (histone deacetylase HST1): involved in, NAS PMID:18990212
- IPI1 (Ipi1p): involved in, IMP PMID:22421151
- IPI3 (chromatin-binding/pre-rRNA-processing protein IPI3): involved in, IMP PMID:22421151
- MCM5 (MCM DNA helicase complex subunit MCM5): involved in, IMP PMID:9990508
- RCO1 (Rco1p): involved in, IMP PMID:19417103
- RFM1 (Rfm1p): involved in, NAS PMID:18990212
- RIX1 (Rix1p): involved in, IMP PMID:22421151
- RPD3 (histone deacetylase RPD3): involved in, IMP PMID:12453428; IGI with CLB5 PMID:15143171; IMP PMID:15143171; IMP PMID:19417103
- SET2 (histone methyltransferase SET2): involved in, IMP PMID:19417103
- SIN3 (transcriptional regulator SIN3): involved in, IMP PMID:15143171
- SLD7 (Sld7p): involved in, IGI with SLD3 PMID:21487389; IPI with SLD3 PMID:21487389; IEA
- SUM1 (Sum1p): involved in, NAS PMID:18990212
- TAH11 (Tah11p): involved in, IDA PMID:11967159

Complexes and other annotated entities (2):
- CHL1-CTF4 complex: involved in, NAS PMID:27397686
- SUM1-RFM1-HST1 histone deacetylase complex: involved in, NAS PMID:18990212

Further genes annotated to more specific terms (8):
- CDC16 (anaphase promoting complex subunit CDC16)
- DBF4 (protein serine/threonine kinase activating protein DBF4)
- DPB11 (protein kinase activating protein DPB11)
- FKH1 (forkhead family transcription factor FKH1)
- FKH2 (forkhead family transcription factor FKH2)
- RIF1 (DNA-binding protein RIF1)
- SLD2 (Sld2p)
- SLD3 (Sld3p)
